Organism: Homo sapiens
Source: Harmonizome dataset CTD Gene-Disease Associations (part 2 of 2)
Set type: disease
Association: gene-disease associations by manual literature curation
Measurement: association by literature curation

Genes, continued:
MICAL2 OAS2 RAB11A ASRGL1 PARVA GABRB3 APOD PPP1R12A MAFG SMAD4 ARRDC3 PNPLA2 XRCC5 SCP2 RBL1 NAT2 LPCAT3 ETHE1 G3BP1 SSX2IP RGS9 CTSZ VAV2 EPHA4 FGR
SPRED2 CHCHD10 TMED5 PSMD6 ARHGAP26 ROR1 PCYT1A GALNT10 REEP5 PMS2 JAM2 FLT4 TIE1 CRYAA NPTX2 RNF4 FOXJ1 ANKRD11 EVL BACH2 DRAM1 NDST1 EPS8L2 COQ10B RBM12
GCAT GRB7 DUSP3 RELT LAPTM4A MIR134 SCGB3A1 LYRM1 RANBP6 CASKIN1 CEACAM5 UPK1B SEC61A2 GGA3 DYNLT2B MRPS17 LYPD3 MINDY3 HSPBP1 ZCCHC14 ZCCHC18 TLCD5 HOXD8 WDR48 DGCR6
ZNRF3 GP9 MTO1 DNAI4 MARVELD2 TSFM ADAT1 PMEL TMEM214 KATNA1 NXT2 RSPO1 ATG14 SYDE2 DHDH SLC16A13 HMGXB4 PIGH MDP1 DGUOK AP3B1 FGFBP3 PDIK1L ACTL6A ASB7
NEURL2 CWF19L2 HIC2 IKZF5 MRPL27 LRRC58 KCNMA1 MCM10 MAT1A SLCO2B1 VIPR1 FNTB CDK2AP2 PCM1 TUBA8 BAIAP2 ME3 NHERF2 CLEC2D EPHB2 TAX1BP1 LGR5 HMGN1 COX15 GPI
GFPT1 PDE3B ENAH SELPLG PSME3 RPS5 PRNP REL CLEC4M ZNF235 KIAA0485 C1orf198 PSMA3 LNPEP SYT1 CDC42EP3 XRCC4 TUBA1C SLC31A2 EFHD2 PMM1 CHN2 IER5L HLA-C COMTD1
LPP STAG2 PRDM2 ZFAND5 MSI2 G2E3 MCCC2 TGOLN2 ELF1 PLEKHA6 HADHA ETS2 EZH2 ACAT1 EXO1 HDDC2 ULK4 ANKRD6 SKAP1 ZMYND10 ANGEL2 GALNT4 BMERB1 GET3 ARHGAP31
CD99 CDK5RAP1 NOXA1 CDKL1 MYL10 LY6G6C ODAD4 IFT56 USP6NL CHCHD7 MTPAP TIGD2 RFX7 KCNK6 FBXO33 TXNL4A ATL3 ABCD1 PSMD9 HOXB7 MAST2 BOLA1 PGBD5 LARP1 DENND5B
FREM2 LRRC8B MYT1L BCL9L ANKIB1 COL23A1 OSCP1 PM20D2 CCDC47 USP42 PHF13 SCEL BTBD7 RASSF1 NFYA SCN1A PXMP2 GALK1 ARHGEF2 MGAT2 NRGN NPL VEGFB H2BC9 RPL13A
SLBP HES5 SRF CPN1 LIMCH1 WDR1 CPOX TCF12 PGM2L1 CENPN CENPM TUFT1 DTNA SLC39A6 HEXA NEU1 NARS1 TSPAN7 RAD18 SELENOM RGS16 PTX3 TBX3 ITGA5 ETS1
BRAF CAPN1 LAMB2 RGS10 MYOD1 CD34 DHRS9 NAB1 SERPINB1 EPHA1 PARD3 ACVR2B ANK2 ABCA5 TSHZ1 LGR4 GTPBP2 NDUFA5 DYNC1H1 MLLT11 KLF12 BMI1 FRMD4A C1QC PCP4L1
PEA15 YPEL5 NLGN3 NKX6-2 MIR375 RAPGEF1 FOXP4 RFNG TCTA AARD RGS18 DLG3 VTCN1 PRKAR1B SYNRG RPE STAP2 RNF5 UBE2V1 GABRA1 EBAG9 ATG2B RC3H2 PWWP3B SLC25A17
CD40 STXBP2 PCBP3 ORC5 ATP23 KIF13A TRAPPC6A LRRC28 CYFIP1 USP12 PHKB CSNK1G2 DAZL ALOX5AP MED6 RNF114 GPANK1 LSM2 DCBLD1 YOD1 TMEM59L GLS OSGEP RBL2 SLK
YBX3 ITGB8 F12 BRD2 GABRD CD3D LYPLA1 ZAP70 TACC1 CAMP IKBKE PLEC BZW1 SNCG S100A13 CAV3 TRAF5 DYRK2 PLP1 GPR137B SERP1 MBNL1 CLTB RHOBTB1 MAF
ARF6 CUL3 YAP1 RETN CHAT MVD LTA SELL SMAD3 ITGB3BP TDG RABGGTB GRK3 FOXP2 NEK6 HHIP ANGPTL2 CSTF3 KIF1A FLOT1 CENPK CENPU LGALS2 TIPIN TEF
IRF3 PSME4 SRPX ITPR2 THBS4 RAB30 RPL10A PDE4A SST RGN CCNF TAF4B CTSV GRIN3B ALPG CUZD1 ARPC5L MIX23 SSU72 SLC7A4 PPP4R4 SLC2A10 SNX2 SLC25A19 CLDN8
OLAH MEX3C MRPS33 MGA DDI2 ALG3 TRIM8 COL9A1 STIM2 MRPL11 KCTD20 TMEM68 UBE3C STT3B INSC MRPL40 CMTM3 NAP1L4 OMA1 TSN CCDC28A POFUT2 XYLB GOPC U2SURP
TRIM47 EHBP1L1 SLC5A11 RNF44 ENOPH1 TMEM120A ADCK5 RAE1 PRTFDC1 SIX3 TMEM144 DOLK TFEB RXYLT1 POP5 TAF11 TAF10 SPATA2L PRELID3B CAPN9 GRAMD1C IL5 STRA6 CPEB2 N4BP2L1
TMED2 CD53 DHX9 PRKAR1A RARRES2 PSEN2 PLXNA2 GMFB SARDH SLC26A4 OAS1 RNPEP PROX1 PHIP KNG1 KRT32 C1orf210 CLCA4 CYP2C19 EVI5L SPAM1 EIF2A CCR5 THSD7B CD28
DLX2 SLC4A2 PRKD1 IL4R JMJD6 CCNH CACNA1D DUSP14 CCR6 FUBP1 SSR1 UBE2D2 DHRS7 ARRDC2 CRYL1 SON ALDH4A1 TOPBP1 SUCLG2 SERF2 DMTN ART5 DYNC1I2 NLE1 RABIF
EDF1 RAB40C TRIM21 LST1 BCAS2 CHIA CTDSP2 TMC7 TTC8 ATOH8 SLC43A2 SBNO2 NUP50 POMP MRC2 ACYP2 SEMA4B TMOD2 NPY2R RNF170 WDR11 PLEKHF2 ANKMY2 TSEN54 SNAPC5
SPATA6 DCAF6 TMEM64 CST8 FCF1 NDFIP2 MIR93 TBC1D2B DAZAP1 CHAD NDFIP1 CRYBG2 GORASP2 GTPBP3 RAB26 SLC30A9 NUDT6 PTGR3 ADCK2 PRPF39 ELL SLC5A9 PDE6D GAPVD1 ENY2
NARS2 MPPED2 TEX9 RPF2 STRN4 DYNLRB1 CTDSPL2 ADPRS SLC19A1 JPT1 SH3KBP1 SLC25A37 NCOA4 C1QBP TFAP2C APOH LSR ECM1 GGH ETV4 CX3CR1 UBE2N PRKAB1 CLIP1 SMARCA2
TLR7 L1CAM DTYMK RRS1 ETFDH GH1 UHRF1 NGFR MAP3K1 RAD50 XRCC1 NRCAM CYFIP2 MAP4 SIAH2 ADARB1 SYN1 CNTF KCNK1 LAMP1 SNX10 MANF DAXX HEPH ALS2
RHOQ GLS2 ARHGEF7 SLCO3A1 PCOLCE COX7C PELI1 MME OLFML2A CYP4A22 CCK ADRB3 ARVCF SKA2 KRT34 MACROH2A2 NIT2 TBC1D16 ESYT1 ACSF2 RFX4 CCL28 PRPF3 TESK1 CD8B
PTPN9 SAE1 DNAH8 SLC35E3 CTDSP1 CENPO SPAG1 MYBPC2 PIGK PYCR3 IFI27L1 STAM CLEC3B POLR2L MIB2 CMAS PHF10 SLC38A9 LRRC1 PTGR2 MKRN1 AKIRIN1 SLF1 UBAP2L PIF1
EIF3F LOXL4 RASSF6 CANT1 EML1 AQR OSBPL5 SMAP1 TRIM35 RPH3AL LRRCC1 OVOL1 STAC3 RAB34 STX16 MEGF10 PLCG1 EVI2A FANCA HNRNPA3 AFF4 RPL3 ADCY7 DFFB ATP5PD
ABHD2 SCPEP1 ERCC6L FXYD5 PSMC1 LTBP1 ALDH9A1 KCNQ2 NBL1 NSD2 BBOX1 CREG1 SLC6A13 LRRFIP1 NNMT NABP1 IL17RB VAT1 NCAPD2 IQGAP2 PPP2R2B EP300 PLG PRF1 PLA2G6
PRIM2 ARNT2 SKAP2 MAPK11 APOA5 RPL31 PERP CBLB CCPG1 FGL2 PPBP STK17B ABCC9 RAD23A PRKCH PLCB4 AKR1A1 HSD17B8 NEIL2 CCR8 TMEM106A CHST8 WNT6 RSPH9 LHPP
GTF2H3 C8G SLC75A1 P2RX3 MRPS16 PTRH2 TMEM204 HOOK3 RNF115 TM2D1 COIL TBPL1 DTWD1 SMYD1 ONECUT2 TAF5 MAN2B2 KCNJ10 BRI3 PRXL2A XPO5 TET1 DEF6 SNRNP70 CYSTM1
NUDCD1 AFMID RLN1 SYCE2 HAUS7 VAMP3 MYOM2 IMP3 KHSRP NOL6 BICC1 RAB18 TRIP4 TUT7 RELL1 ADCYAP1R1 CCDC117 SIX5 RTKN2 PKNOX2 ST8SIA3 RTCA ING4 FAM171A1 NHLRC2
ARMC8 MELTF NSMCE4A ACER3 USP4 SWAP70 GPR17 GGT5 MGAT4B POMGNT1 LRRC4B REG1B LEMD1 CER1 RPRD2 TMEM219 COL4A1 ANGEL1 ZNF281 BEND3 SP3 GZMA IL16 RASA1 ALDH3B1
RPL7 HDAC5 TFAP2A ALDH18A1 AK3 EIF3A MAP2K5 FSCN1 SFXN1 NF1 E2F7 FIGNL1 ESRRG ST13 TGFBR3 COL7A1 UQCRC2 SYK CAPRIN1 RUNX3 HIVEP1 VDR MXI1 MPG MEF2A
HBA1 RDX H6PD FADS3 GREM1 CAMK2N1 RPS3A MDM4 EPS8 SOX11 PSMC3IP PPP2CB ITPR3 BHLHE41 HLA-A CPB1 SSTR4 KLRK1 ADPGK CYTH1 RILPL2 MRPS2 CTSF TSPYL4 RWDD2B
FIBIN ERCC8 VPS29 CERS4 FNDC1 TMEM53 MRTO4 GABPB2 NIFK PAQR7 MGAT3 CYP20A1 ORMDL2 RIOK2 SLC30A6 RSPO3 TEC MRPL50 RBM19 PLPP5 PIGC PEX1 ANKHD1 TMEM41B RASAL1
MSH5 TAF12 GGTA1P SEMA4G PDS5B ROPN1L LPCAT2 IFT70B ZNF652 NADK2 TLNRD1 MRPL15 COMP CERS6 CNPY2 RUFY2 SYTL5 FAM171B OTX1 QRSL1 GNPNAT1 RRP15 HYCC1 MOCS2 CDH6
PPM1M ZMYM6 HTR2C MMP12 MCM4 CASP10 NPC1 WWOX GLIPR1 GCHFR YWHAH KRT14 OGA EIF3B POLG IFI27 TSHR CRIP1 CRIP2 DBF4 FBLN5 CDK7 HTRA2 MSH2 BRCA2
DCT IFI30 BASP1 GRK5 SLC5A3 RPS6KA5 NAB2 CACNA1G TLR6 PABPC1 SLC25A1 ACSL6 DUSP2 EIF1 APLP2 KCNK3 TCEAL1 FPR2 RDH5 BCCIP CHST1 TFAP4 NAT8 PXYLP1 NCOA5
PPP1R14C WDR47 RIMS3 SCFD1 SOWAHC SH3BGR YTHDF2 IFI16 ZNF217 COL22A1 TMEM86A AGPAT5 VPS36 FGF6 PGGT1B FNDC3A RASSF8 RASSF7 PARD6B CALN1 DACH1 PPIL1 PNPT1 GOLGA3 SF3B3
MLH3 CIAPIN1 AMY2A KAT6A MCUB ERGIC2 ACSS3 MPHOSPH9 RASA2 KYAT3 RPAIN DNAJC19 HSPA13 SDSL CHRDL1 RDH16 SECISBP2 DERL2 EFS MRPL24 RAB3IP ADAT2 BRI3BP USP53 MDFIC
SIN3A UBXN1 DYM MRPL30 CRYBG1 DPP8 STMN3 STUB1 MYO5C IL12A AKR1C2 ACO2 NRP2 SLC4A1 SLIT2 HRK TOP2B DNAJA2 KIF22 TREX1 ENPEP COL4A2 GINS1 CCNL1 ATP5MC1
GPC1 FLNB ZSCAN22 CA7 TKTL1 KLRF1 TSPO2 EEFSEC TAL2 CRISP3 ZMAT1 ITGAX C19orf12 CCDC71 COX5B PC NT5DC2 FZD2 FSTL1 SLC67A2 MRE11 APLN MDH2 DIPK2A TAGLN2
CS RBPMS DMAC2 CHST6 SYT7 CLEC4F CCL21 MYF5 FZD3 UQCRQ GALR1 CYP4F3 IGSF10 ANO10 DMRT2 WBP1 CERK BCOR CBX2 DOCK11 TBC1D15 EVA1A TP53BP2 SPIRE1 SYNM
RAB40B DCAKD WNK4 EYA3 HOXB9 MICB MS4A6A PLA2G15 TP53INP2 TENM4 MCOLN1 SRP68 PPP2R3A NXT1 ARHGEF17 TMEM63A GABRA3 ADH1C CLPTM1 FYRD1 HOMER3 PRELP INPPL1 CUTC ATP11A
PKDCC ATP6V1H SEC61G GUCA1A FAM168A AFDN ERI2 L2HGDH MYOCD TEX261 PPP2R2C SPCS3 MYH4 SLC7A10 OGFR ADAP2 SLC25A32 RABGEF1 DOCK7 WDR5 NOP53 TM9SF2 SLC66A1 UGGT2 CACNB4
ARHGEF18 STK40 TMEM116 METTL3 FASTKD2 IKBIP DPYSL2 GRPEL1 RYR1 NBN KCNN2 ENDOG HNRNPH1 ESD ILK PPM1D PALLD PDE4D PFKL DIO3 CYP11B2 ISYNA1 ANP32A BDH1 RHOC
WSB1 CNN1 GLA PTN BGN PIGQ FXYD4 TRPC4 PRSS12 MDC1 DENND2D TC2N SKA3 PPP1R13B RSRC1 SPAST MOK LSM4 COL27A1 PRUNE2 SYNPO2 TBX2 EED TMED4 NRARP
UBL3 PMM2 APBA3 FBXL5 COL11A2 PTPA RAD1 RBKS ORMDL3 POLE4 GOLIM4 FERMT1 SPP2 TNFRSF4 H2BC14 FBXO3 MFAP5 ATPAF1 MARCHF2 RUNDC3B MRPL45 SCG3 MYL11 MEP1B CLDN6
LRP11 PPIL4 MIA TMEM38A YARS2 STYX EMG1 SF3B4 SPRR2A YIPF5 NDEL1 BPNT2 B9D1 CTNNA2 PRKRA TTPAL MLF2 OTULINL PPM1H EGLN1 TPO PTGER1 EPOR HDAC2 MED1
RAMP1 ANG IVL ENPP1 CRYZ IRF9 GOT2 HSD3B2 LIF BECN1 LAMA5 AS3MT AHSG RRM2B VARS2 RAP1B TICAM1 PRMT3 CD1D UHMK1 ELOA ST6GALNAC4 CDC42EP1 RIN1 INSL6
MARK1 MARK3 CDK2AP1 ATP10D NAA50 PDHX COPS4 DNPEP TIPE1 SHOC2 HNRNPM SLC6A11 MBOAT1 AMFR SIL1 PORCN SLC38A10 GNB4 CLN3 SSPN IRX1 CCDC90B SPDEF GMPPA ZFAND6
CDC73 NMNAT1 PKN2 CA13 SHISA5 NT5C2 CORO1B SNX6 RNPS1 C4A ENPP5 SPSB2 UBAP1 FIGN NAV1 CNMD TIMM10 RASAL2 CDC50A TRIP10 GBP6 SIDT2 VPS13D GAS2L1 GATAD2A
SMYD2 MMP17 MDN1 MTHFD2L LGI1 MED14 TXNDC5 SOX6 RCOR1 ZIC3 SAT2 NLN STX12 PDE4C FRS3 PARD6G PAX9 FBXO45 BIVM GPR157 RIMKLB RPTN ZNF275 CMC1 NSUN4
LRRC32 RASGEF1A BICRAL TMEM132C EMC10 ZNF326 GJD4 EXOC3L2 ALPI GLT8D2 CIAO3 MIDEAS AARSD1 MRPS21 LYSMD4 NELFB RYR2 ITIH3 PHEX FBXW4 BCL7B ZNF711 KPTN IER5 IFIT2
CYB5D2 CC2D1A ITGB6 DYNLL1 RACK1 CIDEC KIF15 LONRF2 PAEP SLC18A1 ADCY10 PPFIA4 KIFC1 KRT1 DDX10 GRM8 MITF H1-0 DNM1 HLCS P2RY2 SLC17A3 TTC23 RPL18A GJB6
CDC42EP5 MOBP TMEM33 PLCL2 CHRNA6 ZFP91 UPF2 RPS21 TMEFF2 CBX6 APLNR NANS LAD1 PDCD10 KAZN LACTB C4BPB MAP4K1 MSRB3 MEIG1 HOXB6 EMCN CENPL KDM5A GYS1
MLF1 CDK12 UVRAG DET1 PRMT7 SLC16A11 MAPRE3 MLLT10 CD5 RYR3 BCAP29 NDUFC2 RNMT ORC6 ORC4 CABYR FBXO21 SH3BP2 L3MBTL3 BCAM NIN ABI2 SREK1 GALNS APBB1IP
SERINC5 GPBP1 ARID5A HIRIP3 PBX3 CAP1 YKT6 EBNA1BP2 NR2C2 LRPPRC TTL AKT1S1 HABP2 AKAP8 ZDHHC14 BICD2 ARID4A YPEL3 UGT1A8 LGALS1 BCLAF1 MTUS1 NFATC1 NCAPH PODXL
PLAU GCSH GPR146 CKMT2 SLC6A20 DCPS PLCL1 PDAP1 CCNDBP1 DVL3 TNXB IRAG2 GTSE1 RFX5 PREPL IL13RA1 HSPB2 ARHGEF6 MT1M CD22 CHD7 CDK13 COPZ2 SAMM50 PARM1
CCDC68 QKI ABTB3 PEX12 DEPDC7 TLR3 RANBP2 TLCD4 C5 AK5 COBLL1 CDC42EP2 EHMT1 MLYCD DEXI NDE1 MXRA7 TEAD1 FGFR1OP2 CR1L SLC6A14 AP3M2 ULK2 TCEA2 CLIC3
RORB RBM8A MYNN POPDC3 GALNT2 NFX1 CENPW EPHB3 HIC1 HSPBAP1 POLR1H CHD4 RRP1B MFAP3L NAPA RTN4IP1 ORAI1 CYP2U1 TTC39B ELMO1 MUC2 GRHL1 CDK5RAP2 KBTBD11 DMPK
SH3PXD2A C1QTNF5 CLSTN1 ZMYM3 SLC2A8 HEYL BANP FKBP1A PCSK9 IRAK1 NOAZFP CXCR6 ZNF704 ZNF189 IFI27L2 GDPD2 MIR302B NCCRP1 TLE6 HOXC8 ENTPD6 IFFO2 CCDC150 ADAMTS17 FBXW8
ATP8A2 TXLNB LINC00261 CLEC1B PPP1R37 ANAPC13 CEP97 KREMEN1 KLF17 SLC17A4 HLA-DMB SCX EFHC1 TMEM63B C11orf52 DDX19B DMBX1 ASB8 CCDC134 CFAP97 RAG1 C3AR1 DCX PLCD4 HS6ST2
MRPL13 RAB5B FASTK GAR1 WDR45 LHFPL2 PLXNC1 PSMD2 SPTBN2 IRF2BP2 C4BPA SH3YL1 SLC25A22 NXN CCDC86 RNF34 SPR MAD1L1 GFPT2 BIRC6 SFXN3 KMT2C CBLC NOD1 PCBD1
UNC13B SOX13 TTC39C TTC39A AKAP10 FPR1 RPL18 ZMPSTE24 DOK4 RAPGEF3 ITGB5 PRIM1 WDR6 ERCC4 VIL1 APPL2 MT1E PURB TRPM8 SLC25A24 EBI3 PRKX TCEAL8 B3GNT5 ECHDC3
FBXO5 BABAM2 RNF213 PGF ABHD11 BGLAP ALOX5 GABRB1 PLAGL1 HTR3A NCOA3 PEBP1 DHRS4 STC1 TRPC6 TRPV1 RPE65 PCSK1 SLC29A2 UBR4 TPH1 SRSF7 EMILIN2 MAP1A RFFL
FANCL MRPL19 SNCB SSR2 CD99L2 EEA1 DCAF8 ARHGAP24 ARPC4 PLOD1 RCC2 MTRR PADI2 GNB5 CDCP1 ASCL2 SLC25A23 HRG RAMP3 NCK1 RASSF5 CDK14 HJV CXCL6 WASF2
GYPC SNAP29 PPP4R3B DPYS RALGAPA1 OSBPL3 IFT25 NUP54 PARP9 TM6SF1 ZSWIM6 SEMA3A SLC12A7 POLD3 PLEK2 SLC22A8 SMPX ART4 UBA5 ABCB9 TCEAL9 MRPL18 OS9 REST COPB2
NELFE B4GALT6 SMOX OAT AHRR SLC7A1 OGDH GPER1 TNFSF9 ALOX15 ADD3 KLK8 NPEPPS TLN1 COL4A5 KCNA1 GDPD5 AMOTL2 STT3A TAF9 KCNJ16 KCNJ15 MXD4 MSRB1 RDH10
RBP7 CILK1 CHRNB2 NRXN3 EIF1AX FBLIM1 KIF2A DDOST TOR1B PJA2 MYO7A ARAP2 PPP2R5A CRLF1 OXR1 BAZ2B SNU13 ST6GALNAC2 TCOF1 SLN WDR12 PPA2 KIFC3 GLTP DDHD1
SCAF11 TMCC1 ZHX2 SNN PCF11 TMEM45B KIF18B TTF2 SP4 EEF1E1 ACIN1 SNX5 SBNO1 PRODH2 TINAGL1 SEMA6D HDHD3 PPP1R15B PITPNM1 ANXA11 CYB561 STXBP6 TNPO1 GPHN GCA
DUSP10 HDHD5 PADI3 KHDRBS2 RXFP1 GBA3 LALBA BTN3A3 GPR137 SPCS1 SYT6 EDC4 CDH26 TYSND1 ECD TTLL9 SELENOI SRMS LYSMD1 NEURL3 SPRR2B KLHL15 STARD3NL CHST13 IGSF5
CARS2 AUP1 MIEF1 MTRF1 PWWP2A MED31 C4orf33 MAPK8IP2 LAS1L ACTR8 COX18 ATF7 BORCS5 URM1 KHNYN RAB9B AUNIP YJU2 KRT86 ZCCHC17 EIF4ENIF1 HMG20B GINM1 PAX1 BCDIN3D
SH2D1B CHRNB4 PPP2CA RNASE1 MEIS1 EEIG1 GNG7 FZD6 PARG ERAP1 NR0B2 RPL28 CPEB3 THYN1 ABL2 PTRH1 DAPK2 PRKCSH HSPB3 PPFIBP2 REEP3 LRIG3 MC2R RTP4 CDR2
LARP6 RUVBL2 IGF2BP3 ARSB TFB1M XCL1 SLC15A4 GJB3 EPC1 BTC ASF1A SMN1 YES1 HECA RNF14 RPS13 RRAGC MAX FAABTP COPE ABR BST1 SPATA20 MIOX RPN1
RPL27 SEMA4A ARL3 SGPL1 BAG4 H1-2 COL11A1 SERPINE2 RUNX1 IL24 ECE1 ALDH1A3 TNFRSF9 PML PAX6 CPA1 HLA-DQA1 ACP2 SAMD4A ADCY2 KCTD15 NIT1 AUTS2 TRERF1 HDLBP
NDC1 BLVRA LIMK1 NIPSNAP1 EPSTI1 ATOX1 DGKA NDUFB8 PEG3 CD2BP2 CA4 NAA15 SLC39A7 AGTPBP1 SGPP1 TNFSF14 IRAK3 AGTRAP KHDRBS1 PPP2R5E CUL1 PABPC4 SOCS5 MMAB EWSR1
FJX1 IPO4 MYL7 RGL1 PCOLCE2 TRIOBP TSPAN5 GTF2IRD1 LRP1 RPS6 EIF5A MC5R SMIM11 ANKRD55 MIR376C CDK11B CALHM6 MIR144 TFPT GRID2 NOP2 YAF2 SYCN C5AR2 TENM1
FAM181B PTCHD4 SDF2 TLX1 BDP1 TAS1R1 TUBGCP2 KLHL11 PRAG1 HHATL STK32A ALOX12P2 ZFYVE27 MMP27 WDR59 SPECC1L ANKRD24 FBXO44 NELFCD SLC35A5 AP5M1 MVB12A TEX264 HCP5 GTF2IRD2
PHF12 UPK1A ALKBH8 KIF6 ZNF365 KLHL22 PRSS27 SPAG6 RNF139 FBXO7 POC5 BMP8B GHRL DCUN1D5 DIS3L CXXC1 ZCCHC3 LIPF MTMR12 MBIP TSPAN9 TBC1D30 MGAT4A HPS4 PHLDA3
TTC32 KMT5C SSH3 PGAM1 VMA22 ST8SIA2 FGF5 PRTN3 KLC1 HNRNPD FXN MEN1 HCRT SMARCE1 CLK4 TRIM22 KMO RPL37 SLC44A4 SGK3 SLC16A2 NELL2 COL4A6 COL4A3 RPS12
FNTA RPS4X TMOD1 BEX2 TNNT1 SAMHD1 PDCD2 PIN1 GRIK5 EEF1B2 NFE2 NPR2 SURF4 ATP2A3 CTPS2 B3GNT2 RECQL BMAL2 WSB2 EIF4G3 RFTN1 NME3 ATP8A1 IFNAR2 PDLIM4
SUV39H2 NECTIN2 CUL4A NEO1 MED13L ACP1 MKLN1 RPL24 TMEM106B HTRA3 AHCYL1 ITGB4 IDH2 FGF21 CMA1 SLC17A1 ACSS1 RIPK3 N4BP2L2 ITGB7 SEL1L PCYT2 FHL1 EPN2 DNAJB2
WNT3A DDB1 RPS16 DAO CIDEB GRHPR RPL21 TIAL1 SRSF11 CLYBL SH3BGRL ETNPPL DARS1 BRD8 ARIH1 ABCD2 MMP15 ALDH8A1 SLC44A1 RUVBL1 GABPA FOXA3 MN1 SAP18 RPS11
RPS14 PDE5A ALDH1A2 STMN1 PLCD1 WNT7A TMED8 SCN3A SP7 PLXDC2 TIMM23 ANGPT4 RB1CC1 ATP5F1C ZFHX3 GTF2H5 CRKL PTPN22 SH3GLB1 DAB1 YRDC ITM2B NAA20 CXCR2 RAD51B
SRRM2 LMNB2 MUC5AC GMDS DDX39A UQCRB SDHA ETF1 SGIP1 WDR26 IDH3B TRA2B ROBO2 YWHAZ DUSP16 NCF4 EHD4 BNIP2 EIF2B4 PTPRR CLIP4 IQGAP3 VASN APOBEC3G SPRED1
PTH2R SYNPO CD177 CACNA2D4 NUDCD3 PGAP2 BMP8A SGPP2 CABLES2 CELA3B MAP3K7CL BBS5 ZNF22 SEPHS1 FOXS1 ASTN1 NLRC5 AGR3 TTC38 EMC4 TSC22D4 HAUS6 UBP1 VPS18 DUS3L
USP20 LYRM2 PIGZ MOB3A RPRML CHCHD4 PLD6 SYAP1 DDHD2 AFAP1L1 NAXD OAZ3 SLC4A1AP DCLK3 RFX1 POLDIP3 MRPL43 NR2E1 TRAPPC2L TLCD2 UBTD2 IFT52 SNX18 NRSN1 GPATCH3
GNPTG RAB2B CA11 USP28 ECSIT TSLIG1 DNAAF4 AGK ZSWIM4 OVOL2 KTI12 ETAA1 GRAMD1A NUP188 NUDT2 TANGO2 CYB5R4 FGF12 SERPINF2 DNM2 TRIO USP9X GTF2H1 SRSF10 UBE3A
DSCC1 TRIM28 MST1 SDHC UPF3B SMURF2 SHISA2 TPBG NDUFS5 USP7 MACROD1 QPCT ABCB6 KLF7 PPFIBP1 TLN2 TMEM140 GPATCH4 FOXC1 ADRB1 PIM3 TAP1 APOC3 ZWINT GRK6
RAP1GAP ATP5MF MAPK8IP1 KCNJ5 TBX21 NDUFS8 FURIN CD70 MTARC1 SKA1 UOX INPP1 MRPS18B PIK3C2A ACAD9 TDRD7 SLC23A1 COX8BP RBM14 COX7A1 FARP1 FAM162A CSNK1E TERT SH3BP5
ATRX DMD CTSG CPO DIAPH1 CALHM2 CLRN3 ATP6V1B1 FRAT2 MGRN1 KRT2 TULP2 LOXL3 SLC10A4 GGT7 VBP1 BTRC FOXI2 SCAMP4 HIGD2A SLC37A1 TMEM201 PCYOX1L ZNHIT3 MYCBPAP
HOXB3 SCAI SLC23A3 GIMAP1 GMEB2 CEP131 HCFC2 DYNLRB2 PAPOLG ZDHHC3 UBALD2 DROSHA COPS6 ZMIZ2 ELOF1 NAA25 HSD17B14 RNFT2 KRT12 UGT3A1 ZKSCAN3 SLC27A6 PAOX PAQR6 GATAD2B
INPP5K UPF3A SNX19 KANSL2 DCLRE1B TTC4 SENP8 MED12 GFOD2 SLC25A46 RWDD3 ZZZ3 EIF4A3 GIGYF1 ZBTB11 YTHDF1 RNF185 SLC61A1 HS1BP3 BRIX1 MED23 RC3H1 TAF1A HTR1B FGF7
KEAP1 SLC9A3 IBSP SPINT2 AKT3 MPST LPCAT1 NFATC4 SLC14A1 BAG2 PUS1 KCNH2 GOSR2 CDC45 NME7 MATR3 AKAP13 IL12RB1 RTKN GPM6A NNAT PAQR9 ARPP19 MAN2A1 IRX5
FUCA1 MAL2 IFRD2 RAB32 APOBEC3B SLC6A3 PTPN1 MSH6 PRKDC HDAC6 ENTPD2 MAP3K12 IL13RA2 UPB1 UGT2A1 CTSE CTBP2 ATIC DACT2 ALDH1L2 KIF4A MAP2K7 CHD2 RBMX FBXO9
WNK1 PRKAB2 OSBPL1A RIT1 NRN1 PICALM USP1 PPIC AASS CBFB TNNT2 GUCY1B2 ABHD17C WDR90 ELAVL4 AAGAB TIMM44 S100Z RABL6 NEMF DNASE2 UNC13D NVL UBXN7 CASQ1
GLRB ALKBH2 DCLK2 TMEM161A DKKL1 ZFP64 LPAR2 SLITRK6 VOPP1 MACC1 THSD1 GPRIN1 ADAMTSL5 CIMAP1B N4BP3 SPAG16 VSX2 CMAHP MSGN1 CINP USP40 SAMD5 SCARF1 OCIAD1 KRTCAP3
FHDC1 CRYBB1 POF1B ALPK3 TASP1 ACBD7 MIA3 DUS4L SNRNP48 DGKD MTCL1 PTK7 B3GALT2 COL26A1 FOXI1 ZBTB5 RASL10B CD96 CACNA1S MYOT CDK5R2 RMND5B ZNF608 USP44 FOXN4
CIP2A SLC17A9 TRBC1 FANCM KBTBD8 CCDC106 RELB DPM3 SPATA2 TMEM209 RSPRY1 HVCN1 CBFA2T2 AGBL2 NMRK1 DDX51 MAST3 EMC6 INTS2 PCGF2 ASCC2 SIRT3 ATPSCKMT NAXE EPN1
GOLGA1 SLF2 SPRTN PRKAR2A APEH PDE2A NEUROD1 RCN1 CAPNS1 SPINK7 RPS15A MARCO CRHR2 NMT2 ENDOD1 PIAS1 PRDM1 IFI6 POLQ ADRM1 IRF8 ZBTB10 GMPS MAPK7 SLC2A9
MIR592 GPR139 KLHL1 UQCC5 HIPK4 YY1 RAB27B STARD4 EDEM1 HINT1 ST3GAL6 ATG7 CPEB4 PDE7A POLD4 CSTA CKLF GNB2 DDAH2 CTPS1 HMGN3 TM4SF4 PASK GOLGA4 SMOC2
CRYM AKAP1 POLR2A STIL HEBP2 IFNB1 SPRYD4 NLRC4 KIRREL3 CLTC MYH11 OCIAD2 SEC14L3 DNTT CBX3 EDN2 PDCD7 ADAMTS12 POLR1E MYO1G GCKR PDLIM2 DNASE1L3 TAOK2 H2BC12L
VIT SLC50A1 RPL15 NDUFAB1 GNPDA2 HIVEP2 RBMS1 MAP3K14 GPC3 AP1S1 RBAK RANGAP1 MFSD12 PRR5L NPAS3 SGCE NCEH1 UTRN UBE2O LATS2 RDH14 VAMP8 CYB561D2 ARHGEF3 PDE6A
NDRG4 TMIE CLDN9 CLIP3 MYO6 GABARAPL1 GPR85 KGD4 CYP39A1 RAB3D CNNM4 BTBD9 DCP2 EPHA8 TRAPPC3 SLC35H1 MTIF2 PAMR1 ERICH1 FCSK ZKSCAN5 SMNDC1 TRPM3 ZC3HAV1L KCNK15
DDX59 FTSJ3 CAND2 WDR54 HEATR6 E4F1 RAP1GDS1 KNDC1 NAA35 ALKBH5 NCLN SLC35A4 DDX31 RAB35 OTOF UBA6 TMEM139 TM2D2 LETMD1 SREK1IP1 MSL3 IFT54 TMEM88 MRPL22 LIMD1
NUDT12 MITD1 LDLRAP1 DRAM2 ZDHHC6 GPR180 SOCS7 METTL8 GRAP APH1A SYN2 TYRO3 CCR4 FKBP1B SOS1 AADAT SLC12A4 UBE2L3 PTPN3 RHBG ARID5B COX17 NDUFA7 ATXN3 HMGCL
GSPT1 PRKCI ZYX RPL22 NEIL3 NUDT1 NR4A3 HSPA2 AEN RASL11B ACADSB PYGB SLC25A3 ATP6V1D CRY1 C7 PSPH ILF3 SNX17 FTCD LMAN1 NSMCE3 CRYBA1 UGT2B10 SALL4
LAMC3 HBA2 HERC2 CST7 EPB41L4A TBCA ACKR1 REEP2 GNG10 GIMAP5 PPP1R9B TXLNA LRRC23 TBKBP1 CPXM2 DCTN3 KRT6B PLA2R1 TBCB CASC3 MEGF8 STN1 UTP18 DUS1L VPS8
HEXIM2 ARPC1A MED24 CPNE4 SLC16A5 CNIH3 SPG21 MPHOSPH10 OSGEPL1 CHST12 TRAPPC1 GPS2 HM13 DPM1 PALM TARS2 TMCC2 TTBK2 SLC68A1 ARL6IP4 UROS POLL WAC THSD4 SLC35B4
PCGF1 NEUROG3 CPSF3 HAUS3 IMP4 RPP30 DUSP12 ZBTB46 ATP13A3 ARHGAP8 USP45 DPP9 TUBGCP5 BOC MOB4 PHF23 RBM28 ARL6 TEAD3 TRAPPC9 GTF3C6 TBC1D10A TBC1D19 FLVCR2 MRPL39
LDAF1 EIF3J MKKS ZFYVE19 NUP62CL VPS50 ROGDI MYL6B LIN37 DHX57 HABP4 DNAJC8 NUBP1 POLR2B RNF181 KIF13B TFF1 CDK5R1 C1R CSE1L GABRA4 RIDA EEF1A2 NFYB DHODH
TNFSF4 CD274 KDM3A CLGN SACS PPM1B UBE2D3 PTBP1 F11R GJB1 TSKU GULOP AZGP1 GFRA2 NPR1 CGREF1 TMEM37 VAV3 ANP32E DMAC2L FLNC EI24 SLC22A9 BCR RPS6KA2
CACNA1A LMO7 SRSF3 RSRP1 IQGAP1 KRT75 GNRH2 BSN CHST7 ELP4 WWP2 AGGF1 APBA1 HOXB5 PAX5 SLC25A42 TNNI1 HAPLN3 NAIP SLC35A1 NPVF CPN2 SCRIB CHRNA9 TTC12
SERPINA9 PLAAT1 MAP3K10 TADA2A TM9SF4 ARL15 TBCD BLTP3A IGDCC3 INPP5F MIS12 ANGPTL7 POLR1D MCMBP GPRIN3 RTN4R DCP1A THAP11 PLEKHG1 EIF2B5 ZRANB1 UBLCP1 MTMR2 TMEM200A ARL8A
MT-CO1 NOSTRIN VDAC3 COMMD5 SPIB PDCL ZNRD2 ACOT13 USP11 UTP25 ZBED3 NEUROD4 MSL1 TBL3 CEP41 OSBPL11 TOR2A METTL21A ACRBP ANKRD40 DCHS1 LUZP1 TCAIM TMEM125 NOC4L
TMEM70 B3GALT1 RALGAPA2 PPP4R3A SYDE1 TCP11L1 MICAL3 CDX4 EIPR1 CCDC18 POLR2H POLR2J SF3A1 CCDC127 ITPRIP RPL7L1 L3MBTL2 TRIM39 STMN4 TBC1D24 AK7 MKRN2 ESYT3 FYCO1 GBA2
ADAM23 ESF1 XPO6 TMEM184B RER1 SLC11A1 SCNN1G VMP1 RBM39 TRPV6 TTN IMPDH2 KLF15 MEOX2 IDO1 NFATC3 PPP1CA STX3 ABCF1 HPCAL1 ZNF821 ITGB3 KCNE1 HNRNPA1 LIN7A
CBX5 IREB2 FZD1 RAPGEF4 PNOC NDUFV2 P2RY1 RANBP1 RPS7 CYP21A2 GART PAPPA TRAF4 TCF7L2 SLC16A10 SPRR4 ZNF426 CCDC181 ZNF346 MIR493 CLEC6A CUEDC1 IBA57 EXD3 LRRC56
TM4SF20 SYCP1 TBP CRTAM GPKOW SLC6A19 ARFIP1 B3GAT2 IRGM ATP6V1E1 F2RL2 UBQLNL NEK3 PRAME CDC50B PLA2G10 VPS26A NDUFA8 KLRD1 ISG20L2 ST6GALNAC6 CEACAM6 DIAPH2 RNASEH2B GOLGB1
SAMD9 ZFP90 TRMU KLHDC10 TMEM205 RAB22A RNFT1 AP2A1 SCGB2A2 TAF6 EIF4E3 EXOSC7 BCAS3 MLKL CORIN HOXB4 UGGT1 PALS1 SCAP CHD3 SHE HAPLN4 CC2D2A OPRL1 ATP5MK
CUTA PPOX DENND3 ARPC3 MINDY2 RNF187 AMOT WDSUB1 CEP164 SEMA4F ADPRHL1 USP8 FHOD3 ZBTB7A ELP2 KCTD10 CALCOCO1 ZCCHC10 GLT1D1 SALL2 MAN1A2 NUP85 TSPAN31 TBC1D20 TUBD1
AMDHD1 NENF C17orf75 CLEC16A MYSM1 SBF1 WWC3 GTPBP6 PPP2R3C ARHGEF19 HBS1L SNX7 NOL7 AOPEP SLC16A14 CEP63 FGD5 MVK LMF1 PRRT1 COG3 XRN1 SOCS4 NGRN SLC35A3
FASTKD5 DOK3 FKBP9 DPH2 PINK1 PMEPA1 SLC10A2 PSMF1 BMP1 ETFA SCAF4 FBXO6 CEP152 POLA2 RPS3 GSDME HNRNPU GARS1 FDX1 MTHFD1 GPSM2 ITGA3 NOTCH3 TGFB1I1 NLRP3
PRKCG FANCI PPIB NASP TNFRSF25 CHRM3 NRXN1 ADH5 SMC1A SLC46A1 KDELR3 SERBP1 UGT2B7 MIR34B MSTN SLC25A28 SDR16C5 DUOX2 CCL25 IL37 FXYD7 FAM81A DPY19L1 SNRPD3 SCUBE2
MS4A1 DLG2 SLC15A1 ECEL1 ALOX12 APOOL DNAJC6 GZMB ERGIC3 TMEM164 SNRPD2 NTN1 DCTN6 LMOD1 APOC4 POLR3D AQP7 STK11 HSD17B12 NUP160 ZC3H3 DLG1 RIOK1 IL18BP PRG2
CYRIB TTPA NALCN NCKAP1L NNT ATG10 NIPSNAP3A CTR9 FFAR2 NDUFS6 TENT4A POLR2G GATA5 THBS2 SLC25A5 KLB ST7L MPDU1 RILPL1 IPMK ABCB7 TWSG1 ZDHHC21 THNSL1 GAL3ST1
UNC93B1 TRDMT1 LY75 ARFGEF3 MYL12B CRYBG3 SLC7A3 PIN4 DISP2 MCRS1 SASS6 MDH1B SLC44A3 COQ6 NUDT18 PPP1R8 CCDC85A MARCHF6 RTN2 KATNB1 SEZ6 FGD6 MEGF9 ATP13A1 ANXA10
CBLN1 SLCO4A1 CNTFR CSTF2T ZBTB22 TBC1D7 TMPRSS3 STK39 RMND1 DOCK5 EXT2 BLTP3B TMEM134 EXTL1 FAM120B TBCK TNFRSF10B SYTL4 SCLT1 SINHCAF MTA2 AKR1C1 SCGB3A2 HEATR3 BTAF1
NDRG3 PIGF ZRANB3 PLCXD2 MAZ ANAPC11 PDX1 LPO CLCN3 MT1H MBNL2 NEDD4 GDF5 IL18RAP FBXL3 ANKRD37 FGF10 ATF1 TRPV4 SLC30A4 MEGF6 MIR26B PPP2R1A ARTN APBB3
DUOX1 GTF3A NCAM2 TTC3 RPLP0 KCNJ2 RAB1B CD6 FAP HTR3B HEY1 CLDN10 PACRG SAMSN1 USP16 MIR15B VWA1 STAMBP MFSD11 MTREX RSAD1 DHRS7B SKP1 NRG2 TASOR
MCOLN3 HMGN5 RPL38 CREB3L4 CDKL2 VPS33A TAF13 VWA5A TMPRSS6 GRAMD1B MARK2 DYNLT1 STRAP TSR1 DIS3 FBH1 WWC2 AFAP1L2 PGS1 UBL7 GRTP1 ZNF367 ZHX3 ABHD17A KLHL25
PIEZO1 SGCG IBTK SURF6 NUDT16L1 CYTL1 PARP16 ETNK2 PPWD1 SAV1 NAA10 SNX3 EFNA2 LARS1 HCCS LUC7L2 G3BP2 PPFIA1 OVGP1 FGFRL1 NUB1 RNF186 CCHCR1 MAGIX TMOD4
HEMK2 RABAC1 ARL2BP POLR3E BRWD3 LEPROT METTL27 GSAP EIF3E SETD7 MAST4 AFF1 NUDCD2 FAM89A B3GALNT2 GNAT2 MTERF3 PACS1 VEPH1 ZDHHC7 CDC123 BBS7 TRHDE ELOC STARD8
TMEM119 POP7 ZIC2 C4B NIBAN1 LAMB1 YWHAQ CHRM2 TP53I3 PTGDR HBG2 RAD51C NELFA GDA SLC25A34 ADTRP C1QTNF6 PNLIPRP2 TUT4 GTF3C1 MCTS1 RPP40 ZHX1 MIR27B PROM2
RASSF9 TSG101 CD19 CUL2 UBL5 SHOX2 APOF APPL1 SLC24A2 CEP76 USP33 WNT9A CPSF1 TRDN STRADA HUWE1 SOX8 TNFRSF18 ACP6 SMC5 SHROOM2 SNAPIN RPL29 LDB1 MRTFB
PTPMT1 SLC25A39 CYTH3 NKIRAS1 SNRNP200 INF2 IMMP2L CDKN2AIP SH3GLB2 SORCS2 TMEM135 ZC3H6 KRTCAP2 IL20RB RSBN1 DUSP26 TMEM150A ANKRD13C PAFAH1B2 KIF26B HECW2 HOXD10 GPR176 COPB1 XPO7
SOST EMC9 ATG4B SBF2 CDK10 GPAA1 MTA3 KRCC1 USP24 ATP6V1F PLCXD1 IFT20 POLR2E CDK8 GZMK RANBP9 FAU GOLPH3 NLK ARMC10 CARM1 GPR39 HTATSF1 DYNC1I1 MPHOSPH8
NCOA6 HACL2 CASD1 RSF1 MAD2L2 DDX25 AMMECR1L PHC1 PHC2 NEK9 PPDPF FITM2 PAIP2 NUDT21 POGLUT2 POLR1A DERL1 DERL3 TDRD3 NPRL3 REPS1 RTN3 PRMT6 TRIM33 TMEM147
SRSF4 DIPK1A HYI IFT27 KCNG1 GSC XRN2 ST3GAL3 ARHGAP12 WBP1L CFAP44 SPINK8 SETD9 SYBU CARMIL3 CAPZA3 KLK11 VNN2 PRDX4 SFTPC CALM3 DRC11 C6orf132 CDH13 CHP2
FANCD2 CNN3 CEP104 PSAPL1 RPL13 C6orf136 PLA2G4D KLHL30 ZNF444 TEX12 TMEM101 MATCAP2 FCAMR HHIPL2 NUDT17 ZMAT2 CTU1 PVALB SPDL1 NCAPG2 GABRA2 GC PIGA PTPRB KLK10
COL17A1 TUBB4A CILP CLTRN ZNF503 IL3RA CHRM1 RNF149 AP3S1 RNASEL CABIN1 REPIN1 PLXDC1 TREM1 IGFBPL1 RHBDL2 RASD2 SELENOT MTCH1 PNO1 ETFRF1 HERC1 KLHL2 MAN1A1 BCAS1
ZNF292 CNST FILIP1 TWIST2 RPL35 CTRL FMNL2 HAPLN2 PLD4 UBE2E1 LTN1 PHAX LRRN1 PPP1R13L KLHDC2 GPC6 RRP9 CLDND1 GABRR1 VNN3P SV2A HDAC10 OCRL DHPS NIPSNAP2
STOX2 FER ANXA9 SYMPK NLRP12 TFCP2 MARVELD1 RASIP1 UTP4 RAC3 CLCN2 YIF1A AGFG2 PARP12 NCBP1 SERPINA12 NSMAF QTRT1 CDH4 TMEM14C SVEP1 TSSC4 MAK CASP14 FBXO28
SLC36A1 FXR2 MAPKAPK5 PPHLN1 PCDH19 RFLNB SH2D4A POLR3G HOOK1 S100A16 CUEDC2 ARHGAP20 RABGAP1 MRPS25 SEC22A MAP4K2 LARP4B HECTD2 ATN1 NPY5R BCL7C BCL7A P3H3 HINT2 FIG4
FIBP NOB1 TMLHE HTR2B BCL2L2 SLC34A2 SSTR2 TPD52 SULT1B1 GABBR2 CYP2S1 YWHAB KIF20B MACIR

Gene list: Fetal Death
Link: http://ctdbase.org/detail.go?type=disease&acc=MESH:D005313
